Organism: Candida parapsilosis CDC317
Source: Gene Ontology annotations
Aspect: biological process
Evidence codes: IEA electronic annotation

Genes annotated directly (1):
- GCN2 (serine/threonine-protein kinase): acts upstream of or within, IEA

GO term: regulation of translational initiation by eIF2 alpha phosphorylation
Any process that modulates the frequency, rate or extent of translation initiation in response to stress by the phosphorylation of eIF2 alpha.
Identifier: GO:0010998
Synonyms: eIF2 alpha phosphorylation in response to stress; regulation of translational initiation by eIF2 alpha phosphorylation in response to stress
Parent terms: is a protein phosphorylation; is a regulation of translational initiation in response to stress
